EHD1 (Homo sapiens): relations recorded in curated interaction databases

EHD1 interacts with AASDHPPT (BioGRID) [PMID 22863883]; ACTMAP (IntAct/BioGRID) [PMID 26186194, 28514442, 33961781]; AGPAT1 (BioGRID) [PMID 33961781]; AHCY (IntAct) [PMID 28877994]; ANK2 (IntAct) [PMID 20489164]; ANKFY1 (IntAct/BioGRID) [PMID 22284051, 27189942, 34079125]; AP2A1 (BioGRID) [PMID 11423532]; API5 (BioGRID) [PMID 22863883]; AQP12B (BioGRID) [PMID 33961781]; ARF6 (BioGRID) [PMID 34079125]; ARIH2 (BioGRID) [PMID 22863883]; ARL14 (BioGRID) [PMID 35844135]; ARL4C (BioGRID) [PMID 35844135]; ARPC2 (HPRD) [PMID 15247266]; ATE1 (BioGRID) [PMID 22863883]; ATF1 (BIND) [PMID 15806162]; ATF2 (BIND) [PMID 15546613]; ATG9A (BioGRID) [PMID 34369648]; BCL3 (BIND) [PMID 15829968]; BRCA1 (BioGRID) [PMID 34591612]; CAV1 (BioGRID) [PMID 34079125]; CCNL2 (BioGRID) [PMID 26186194]; CCR1 (BioGRID) [PMID 33961781]; CD177 (IntAct) [PMID 21193407]; CD44 (BioGRID) [PMID 35616188].
EHD1 interacts with CD79A (BioGRID) [PMID 33961781]; CDC5L (IntAct/BioGRID) [PMID 20467437]; CDH1 (BioGRID) [PMID 25468996]; CFTR (IntAct/BioGRID) [PMID 26618866, 29924966, 36012204]; CHUK (BIND) [PMID 15494311, 15808510]; CIAO1 (BioGRID) [PMID 37689310]; CLDN4 (BioGRID) [PMID 36237976]; CLTC (BioGRID) [PMID 11423532, 26344197]; CREB1 (BIND) [PMID 15806162]; CREBBP (BIND) [PMID 15808510]; CTNNB1 (BIND) [PMID 15592430, 15829968]; CTPS2 (BioGRID) [PMID 22863883]; CTTN (IntAct) [PMID 28877994]; DGKQ (BioGRID) [PMID 22939629]; DLD (IntAct/BioGRID) [PMID 29128334]; DNAJA2 (BioGRID) [PMID 33961781]; DNAJB6 (BioGRID) [PMID 33961781]; DNM2 (BioGRID) [PMID 35831314]; DRG2 (BioGRID) [PMID 22863883]; E2F1 (BIND) [PMID 11799067, 15574337]; E2F2 (BIND) [PMID 15574337]; E2F3 (BIND) [PMID 15574337]; E2F4 (BIND) [PMID 11799067, 15525513, 15782160]; EGFR (BioGRID) [PMID 24797263]; EHD2 (BioGRID) [PMID 33961781].
EHD1 interacts with EHD3 (IntAct/BioGRID/HPRD) [PMID 12121420, 16251358, 26226295, 32296183, 33961781]; EHD4 (IntAct/BioGRID) [PMID 22863883, 22939629, 30833792]; ELK1 (BIND) [PMID 15806162]; EP300 (BIND) [PMID 15494311]; EPN1 (BioGRID) [PMID 21115825]; EPN3 (BioGRID) [PMID 21115825]; ERBB2 (BIND) [PMID 15380516]; ERCC3 (BIND) [PMID 15893730]; ESR1 (BIND) [PMID 15808510]; ESX1 (BIND) [PMID 15897875]; EXOC8 (IntAct/BioGRID) [PMID 28514442, 33961781]; FADD (BioGRID) [PMID 26344197]; FAM153B (BioGRID) [PMID 26186194]; FAM174A (BioGRID) [PMID 33961781]; FAM98B (BioGRID) [PMID 26344197]; FAS (BioGRID) [PMID 26186194]; FKBP9 (BioGRID) [PMID 22863883]; GTF2B (BIND) [PMID 15897875]; GTF3C4 (BioGRID) [PMID 22863883]; H3-4 (BIND) [PMID 15494311]; HDAC2 (BioGRID) [PMID 30737378]; HDAC3 (BIND) [PMID 15494311, 15829968]; HDLBP (BioGRID) [PMID 36244648]; HOXB1 (BioGRID) [PMID 33961781]; HRAS (IntAct/BioGRID) [PMID 30442766, 34591642].
EHD1 interacts with HSPB1 (IntAct/BioGRID) [PMID 25277244]; IFI35 (BIND) [PMID 15380516]; IGF1R (BIND/BioGRID/HPRD) [PMID 11423532]; IKBKB (BIND) [PMID 15494311]; IL25 (BioGRID) [PMID 33961781]; JUN (BIND) [PMID 15546613, 15806162]; KAT5 (BIND) [PMID 15829968]; KCNK3 (IntAct) [PMID 36012204]; KLF2 (BIND) [PMID 15735666]; KRAS (IntAct/BioGRID) [PMID 30194290, 30442766, 30639242, 34079125]; KTN1 (BioGRID) [PMID 22863883]; LAMP1 (IntAct/BioGRID) [PMID 29568061, 34079125]; LAMP2 (BioGRID) [PMID 34079125]; LAMTOR1 (BioGRID) [PMID 34079125]; LIMD1 (BioGRID) [PMID 22863883]; LINC02875 (BioGRID) [PMID 33961781]; MAP3K1 (BIND) [PMID 15829968]; MAP7 (BioGRID) [PMID 33961781]; MAPT (IntAct) [PMID 35063084]; MBD1 (BIND) [PMID 14633992]; MBD2 (BIND) [PMID 14633992]; MBD3 (BIND) [PMID 14633992]; MBNL1 (BioGRID) [PMID 33961781]; MECP2 (BIND) [PMID 14633992]; MED1 (BIND) [PMID 15989967].
EHD1 interacts with MICAL1 (BioGRID) [PMID 20106972]; MICALL1 (IntAct/BioGRID) [PMID 19864458, 22284051, 22456504, 27189942, 33961781]; MKI67 (IntAct/BioGRID) [PMID 26949251]; MUL1 (BioGRID) [PMID 28596240]; MYC (BIND/BioGRID) [PMID 15856024, 29467282]; MYCN (BIND) [PMID 15660126]; NAPA (IntAct) [PMID 28877994]; NAPG (IntAct) [PMID 28877994]; NAXE (BioGRID) [PMID 26344197]; NCOA3 (BIND) [PMID 15808510]; NCOR1 (BIND) [PMID 15829968]; NCOR2 (BIND) [PMID 15494311]; NFKB1 (BIND) [PMID 15494311, 15829968]; NME3 (BioGRID) [PMID 33961781]; NOL3 (BioGRID) [PMID 22863883]; NRAS (IntAct/BioGRID) [PMID 30194290, 30442766, 30639242]; NTNG1 (BioGRID) [PMID 33961781]; NTRK1 (BioGRID) [PMID 25921289]; NUBP1 (BioGRID) [PMID 22863883]; OGT (BioGRID) [PMID 32994395]; OPA1 (BioGRID) [PMID 26344197]; ORC2 (BIND) [PMID 15910003]; OSGEP (BioGRID) [PMID 33961781]; PACSIN2 (BioGRID) [PMID 15371016]; PDCD10 (BioGRID) [PMID 22863883].
EHD1 interacts with PDE12 (BioGRID) [PMID 22863883]; PDGFRA (BioGRID) [PMID 33961781]; PGGT1B (BioGRID) [PMID 22863883]; PHF11 (BioGRID) [PMID 33961781]; PHGDH (IntAct) [PMID 28877994]; PIAS2 (BIND) [PMID 15580267]; PLA2G4A (BioGRID) [PMID 22456504]; PLEKHA4 (BioGRID) [PMID 31091453]; PLEKHA7 (IntAct) [PMID 28877994]; POLR2A (BIND) [PMID 15565158, 15808510, 15829968, 15899964]; PPP2R1A (BioGRID) [PMID 26344197]; PREP (BioGRID) [PMID 35831314]; PRKDC (BioGRID) [PMID 22863883]; PRKN (BioGRID) [PMID 35256949, 35509820]; PRKRA (BioGRID) [PMID 26344197]; PRNP (BioGRID) [PMID 36543142]; RAB11A (IntAct/BioGRID) [PMID 26496610, 34079125, 37232246]; RAB11FIP2 (BioGRID) [PMID 16251358, 20329706]; RAB25 (BioGRID) [PMID 37232246]; RAB35 (BioGRID) [PMID 34079125]; RAB5A (BioGRID) [PMID 34079125]; RAB8A (IntAct/BioGRID) [PMID 17507647, 19864458]; RAC2 (BioGRID) [PMID 31871319]; RAC3 (BioGRID) [PMID 31871319]; RAF1 (BioGRID) [PMID 36244648].
EHD1 interacts with RB1 (BIND) [PMID 15716956]; RBL2 (BIND) [PMID 15525513]; RBSN (IntAct/BioGRID/HPRD) [PMID 15020713, 16251358, 20329706, 28514442, 33961781]; RELA (BIND) [PMID 15494311, 15652748, 15660126]; RFFL (BioGRID) [PMID 30659120]; RHOB (BioGRID) [PMID 31871319, 34079125]; RHOF (BioGRID) [PMID 31871319]; RHOJ (BioGRID) [PMID 31871319]; RHOQ (BioGRID) [PMID 31871319]; RIGI (BioGRID) [PMID 32513696]; RPN1 (IntAct) [PMID 28877994]; RPRD1B (IntAct) [PMID 28877994]; RPSA (IntAct) [PMID 28877994]; RRBP1 (IntAct) [PMID 28877994]; RSPRY1 (IntAct) [PMID 28877994]; RUVBL1 (BIND) [PMID 15829968]; RUVBL2 (BIND) [PMID 15829968]; SAFB (IntAct) [PMID 28877994]; SARAF (BioGRID) [PMID 33961781]; SCP2D1 (BioGRID) [PMID 33961781]; SDC4 (IntAct) [PMID 28877994]; SEC13 (IntAct) [PMID 28877994]; SEC23A (IntAct) [PMID 28877994]; SEC23B (IntAct) [PMID 28877994]; SEC24C (IntAct) [PMID 28877994].
EHD1 interacts with SEH1L (IntAct) [PMID 28877994]; SEMA7A (IntAct) [PMID 28877994]; SEPHS1 (IntAct) [PMID 28877994]; SEPTIN2 (IntAct) [PMID 28877994]; SEPTIN7 (IntAct) [PMID 28877994]; SERBP1 (BioGRID) [PMID 33961781]; SERPINB13 (BIND) [PMID 15829968]; SERPINH1 (IntAct) [PMID 28877994]; SET (IntAct) [PMID 28877994]; SETD1A (IntAct) [PMID 28877994]; SF1 (IntAct) [PMID 28877994]; SFPQ (IntAct) [PMID 28877994]; SGF29 (IntAct) [PMID 28877994]; SGTA (IntAct) [PMID 28877994]; SH3GL1 (IntAct) [PMID 28877994]; SH3KBP1 (IntAct) [PMID 28877994]; SHKBP1 (IntAct) [PMID 28877994]; SIPA1L3 (IntAct) [PMID 28877994]; SLBP (IntAct) [PMID 28877994]; SLC5A5 (BioGRID) [PMID 31672844]; SLURP1 (BioGRID) [PMID 33961781]; SMAD4 (BioGRID) [PMID 31932471]; SMN1 (IntAct) [PMID 28877994]; SMN2 (IntAct) [PMID 28877994]; SMTN (IntAct) [PMID 28877994].
EHD1 interacts with SNAP29 (BIND/IntAct/BioGRID/HPRD) [PMID 11423532, 15371016, 32296183, 33961781]; SNRNP70 (IntAct) [PMID 28877994]; SNW1 (IntAct/BioGRID) [PMID 20467437, 28877994]; SNX9 (IntAct) [PMID 28877994]; SORBS1 (IntAct) [PMID 28877994]; SORBS2 (IntAct) [PMID 28877994]; SP1 (BIND) [PMID 11988536]; SPANXN3 (BioGRID) [PMID 26186194]; SPANXN5 (BioGRID) [PMID 33961781]; SPINT1 (IntAct) [PMID 28877994]; SPTAN1 (IntAct) [PMID 28877994]; SPTBN1 (IntAct) [PMID 28877994]; SQSTM1 (IntAct) [PMID 28877994]; SRC (IntAct) [PMID 28877994]; SRF (BIND) [PMID 15806162]; SRRM2 (IntAct) [PMID 28877994]; SRRT (IntAct) [PMID 28877994]; SSR1 (IntAct) [PMID 28877994]; SSUH2 (BioGRID) [PMID 33961781]; STAT6 (BioGRID) [PMID 22863883]; STK39 (BioGRID) [PMID 22863883]; STOML2 (IntAct) [PMID 28877994]; STON2 (IntAct) [PMID 18200045, 28877994]; STX12 (BioGRID) [PMID 26344197]; STX17 (BioGRID) [PMID 33961781].
EHD1 interacts with STX7 (BioGRID) [PMID 26344197]; STXBP1 (BioGRID) [PMID 26344197]; TAB2 (BIND) [PMID 15829968]; TAF1 (BIND) [PMID 15899964, 15988478]; TARS1 (BioGRID) [PMID 35831314]; TECR (BioGRID) [PMID 26344197]; TENT4B (BioGRID) [PMID 26496610]; TINF2 (IntAct/BioGRID) [PMID 26496610]; TIPARP (BioGRID) [PMID 35439318]; TMEM25 (BioGRID) [PMID 26186194, 33961781]; TMX1 (IntAct/BioGRID) [PMID 28514442]; TOMM22 (BioGRID) [PMID 26344197]; TRIM11 (BioGRID) [PMID 33961781]; TRIM67 (BioGRID) [PMID 36215168]; UBA6 (BioGRID) [PMID 22863883]; UBE2D1 (BIND) [PMID 15494311]; VPS26A (BioGRID) [PMID 22284051]; WARS1 (BioGRID) [PMID 22863883, 26344197]; WDFY1 (BioGRID) [PMID 26344197]; WDR5 (BioGRID) [PMID 33022573]; WIF1 (BioGRID) [PMID 33961781]; XPNPEP1 (BioGRID) [PMID 22863883]; XRCC5 (BIND) [PMID 15910003]; YTHDF1 (BioGRID) [PMID 35831314]; YWHAE (BIND) [PMID 15494311].
EHD1 interacts with ZBTB17 (BIND) [PMID 15856024]; ZBTB2 (BioGRID) [PMID 33961781]; ZBTB33 (BIND) [PMID 15543138]; ZRANB1 (BioGRID) [PMID 35944360].